microRNA set: phosphatidylcholine biosynthetic process (GO:0006656)
Species: Mus musculus
Database: miEAA, GO Annotations indirect mature

microRNAs (22):
- mmu-miR-10a-5p
- mmu-miR-10b-5p
- mmu-miR-1195
- mmu-miR-124-3p
- mmu-miR-149-5p
- mmu-miR-155-5p
- mmu-miR-15a-5p
- mmu-miR-1942
- mmu-miR-3082-5p
- mmu-miR-3089-5p
- mmu-miR-335-3p
- mmu-miR-339-5p
- mmu-miR-340-5p
- mmu-miR-34b-5p
- mmu-miR-431-5p
- mmu-miR-541-5p
- mmu-miR-665-3p
- mmu-miR-669e-5p
- mmu-miR-706
- mmu-miR-712-5p
- mmu-miR-804
- mmu-miR-9-5p
